# MAF1

Organism: Homo sapiens
Source: miEAA, miRTarBase mature

microRNAs (2):
- hsa-let-7c-5p
- hsa-miR-484
